Phenotype: abnormal histamine physiology
Species: Mus musculus
Database: Mouse Genome Informatics, Mammalian Phenotype annotations of single-gene genotypes
Description: any functional anomaly of this amine that is involved in local immune response, in regulating physiological function in the gut, and that acts as a neurotransmitter
Identifier: MP:0002503
Parent terms: is a abnormal homeostasis
Child terms with annotated genes: abnormal histamine level (6)

Genes whose perturbation gives this phenotype (2):
- Chrm3 (cholinergic receptor, muscarinic 3, cardiac): Chrm3<tm1Mmt>/Chrm3<tm1Mmt> PMID:15691866
- Chrm5 (cholinergic receptor, muscarinic 5): Chrm5<tm1Minm>/Chrm5<tm1Minm> PMID:15691866

Further genes annotated to more specific terms (6):
Hnmt, Kit, Mmp9, Prss57, Rab44, Rabgef1
